# thiamine transmembrane transporter activity

Organism: Xenopus tropicalis
Source: Gene Ontology annotations
Aspect: molecular function
Evidence codes: IBA biological aspect of ancestor; IEA electronic annotation

Enables the transfer of thiamine from one side of a membrane to the other. Thiamine is vitamin B1, a water soluble vitamin present in fresh vegetables and meats, especially liver.

Genes annotated directly (7):
- LOC100489252 (thiamine transporter 2): enables, IBA
- slc19a2 (solute carrier family 19 member 2): enables, IEA; IBA
- slc19a3 (solute carrier family 19 member 3 gene 1): enables, IEA
- slc19a3.2 (solute carrier family 19 member 3 gene 2): enables, IEA; IBA
- slc19a3.3 (solute carrier family 19, member 3 gene 3): enables, IBA
- slc19a3.4 (solute carrier family 19 member 3 gene 4): enables, IEA; IBA
- slc25a19 (solute carrier family 25 (mitochondrial thiamine pyrophosphate carrier), member 19): enables, IBA

Further genes annotated to more specific terms (1):
- slc44a4 (solute carrier family 44 member 4)

Identifier: GO:0015234
Synonyms: thiamin permease activity; thiamin transmembrane transporter activity; thiamine permease activity; vitamin B1 transporter activity
Parent terms: is a vitamin transmembrane transporter activity; is a azole transmembrane transporter activity; is a sulfur compound transmembrane transporter activity
Child terms with annotated genes: thiamine pyrophosphate transmembrane transporter activity (2)
